Transcription factor: ATOH8 (atonal bHLH transcription factor 8)
Species: Homo sapiens
Database: ChEA3 tissue library, skin
Content: genes co-expressed with the factor in samples of this tissue

Co-expressed genes (300):
DPH1, SYDE1, RPS24P13, CLIC4P3, RUSC2, SMPD4, DMAP1, ANKRD34A, RPL21P40, LIN7B, RPL19P13, CALHM2, TMEM203, PABPC1P9, RPL13P6, ID3, AC007325.3, AC023491.1, RP11-366M4.17, RP11-76E16.2, MRPL20P1, TPM2, RP11-155G14.1, TMEM200B, ATP5PDP3,
RP5-882O7.1, CITED2, GMCL2, NHERF2, SNAPIN, MYL9, RP11-402L1.12, RP11-72H11.1, HIBADH, UNC45A, CAVIN1, VASN, CCN1, CYP2F1, RP11-601I15.1, ARHGAP17, AC019129.1, FLOT1, ZNF668, RP11-417N10.5, MAP2K3, EFEMP2, SPEG, COPZ2, ID1,
RP11-55K22.2, CCDC85B, TGFBR3L, CTRL, FMN2, RP11-270L13.1, TGFB1I1, HNRNPA1P13, BTF3P10, PCOLCE, STK40, TBX3, MXRA8, CCDC71L, AMOTL2, PQBP1, RCN3, CTC-458A3.1, CALD1, TXNDC15, RPL36AP55, RPL10AP3, TMX4, LRRC41, FBXL12,
PURA, CTC-550B14.1, RPS2P7, PDLIM7, ADM, PALM2AKAP2, KRT18P60, CREB3L1, GREM1, SWI5, LASP1, SLC2A10, SSTR1, WNT5B, RPS11P7, RP11-934B9.3, AC025750.5, MFSD2B, AC073264.10, RP13-258O15.1, RP1-127B20.4, RPL19P11, CTD-2228K2.1, SLC16A3, GABARAP,
CEND1, AHRR, FLNC, SSBP4, ARHGEF17, RP11-179H18.5, CKAP4, PLIN3, OXTR, RP11-83J16.3, TWIST1, CAVIN3, AC021016.7, SYNC, ADAM1A, CSF1, SMAD7, WDR25, FZD2, KANK2, RP11-12D5.5, TXNL4A, TRIOBP, TPI1P4, DMWD,
SPOCD1, ARHGAP22, ENG, RP11-132M7.2, DMPK, RP11-57C19.2, ZNF321P, TSPAN4, SH2B1, RP11-681N23.1, GATA2, ZNF582, PRRX2, LAYN, SPHK1, MYL6, EXT1, CTD-2218G20.1, FOXL1, MLLT1, ADAMTSL1, ALDH3B1, RP5-1174J21.1, AC073476.1, COTL1,
CSRP1, HIC1, KIF7, RP11-242C24.2, RP11-1109M24.14, MRPL57, SNAI1, POP7, BCAR1, GNAI2, BASP1, CAPN5, RP11-269C4.1, RP11-281O15.7, CTA-215D11.4, RGMB, FERMT2, FAM86DP, ANXA2R, HSPB7, APCDD1L, ATP6V0CP3, RTL8C, MYO1C, RAB11FIP5,
LOXL2, GS1-309P15.4, CDH2, RP11-529H20.3, RP11-54D18.4, PXDN, AC005786.3, LOXL1, SYNJ2, LRRC14, LOX, CCBE1, SERPINH1, NR2F1, ST3GAL2, AC008753.3, TPM1, CDK11B, MYL6P1, EHD2, RP11-829H16.2, MMP24OS, CRIM1, TCTN2, TWIST2,
BNIP3P27, RPSAP46, RRAS, PXMP2, ZYX, RPL23AP57, HSP90AB6P, TRAM2, CD248, MGRN1, BRI3, CTC-232H10.1, ZNF579, AC087392.1, PLEKHO1, ADD1, TOX2, AL355480.1, SCARF2, TXNRD1, DCLK2, PPP1R18, GPR17, RP11-685B14.1, PCGF2,
RP11-24C14.1, RPL21P131, RPL3P13, TSPYL4, CYB5R3, RSL24D1P6, IGFBP4, TBX2, ARL6IP1P1, AFAP1, TCIRG1, AC006509.4, MED16, FAM20C, RP11-436H11.1, CUEDC1, CACNA1C, P3H1, RP11-578F21.3, MBD3, RP11-333A23.1, EVA1A, KIAA1958, RP11-183G22.1, CLEC11A,
C12orf75, LGALS1, GNA12, RBPMS, RP11-157F20.1, NEXN, CDK2AP2, ZNHIT1, MEX3D, RP11-941H19.1, KYAT1, EVA1B, NPDC1, RP11-630I5.1, ALG1, RP11-627K11.1, IL17RA, TRIO, RP4-781L3.1, AC008522.1, RPS12P26, EMILIN1, GLIS2, RBMS1, STC2,
LMO7, COL1A1, NUMBL, AP2M1, RPL7P16, POLR3H, RFLNB, MRGPRF, SAPCD2P3, ALPK2, RPA4, MRC2, NFIC, PTOV1, CERCAM, TNS2, CD151, POFUT2, GALNT10, MAP1A, RPSAP61, FGF5, TRNP1, HMGB1P5, PA2G4P3
